# INSM2 (INSM transcriptional repressor 2)

Organism: Homo sapiens
Source: ChEA3 tissue library, brain
Content: genes co-expressed with the factor in samples of this tissue

Co-expressed genes (300):
GNPDA2, C2orf92, DORIP1, OR52N3P, MTND1P32, GPR119, AC013268.3, STAT5A, EOMES, TAX1BP1, ELK4, CYSRT1, BUD31P1, RP11-19G24.2, RBM44, RP11-60C6.5, LBX2, RP11-346C16.6, TTBK2, PNPLA5, CYCSP55, NPFF, NKTR, LCE4A, PHLDA1,
CTD-2266L18.1, MYO3A, BNIP3P8, TAF12, RP11-383G10.1, NUPR2, CTD-2024I7.1, DISP3, Z69890.1, CCDC150, AL138479.3, RP4-714D9.4, RP11-5A11.2, DNTTIP2, RSL24D1, NHLH2, ZNF277, ZFAND6, PRDX3P1, HERC5, AC018892.3, H2BC18, RPL7AP28, MCOLN3, GYS2,
IL32, SMAD9, RP11-606P2.1, PLA2G10, NHLH1, SMAP1, SCART1, TMEM131, ANO7L1, EVI2A, PATE2, RP11-304C16.2, FNTAP1, UBE2Q2P1, GPRIN3, NLRP11, DTD2, ABCA5, SLC5A1, ZNF723, CBFA2T2, CBLB, RP11-462B18.1, CELF2, CHRNA1,
XKR7, ANKUB1, RP11-432N13.2, TAFA3, GLB1L3, NTRK1, GPR137C, TCEA2, FCF1P3, THSD7B, RRH, RP11-1396O13.1, C1GALT1P1, NEUROD4, BNIP5, TNNI1, TPTE2P2, SPP2, PEBP1P1, RMC1, ZBTB26, ANKEF1, RP11-346J10.2, GPHB5, PDK3,
FAM231B, PPP1R17, FCRL5, ATP6V1G1P4, ZNF493, WNT16, EPN3, KLF8, GDPD4, FP325331.1, MTND6P5, GABARAPL3, DEFB124, SKP2, IL17RC, CALB2, SECISBP2, RP11-182E14.1, TUBGCP5, VENTXP3, HTR3A, TAB3, F7, BSND, RELN,
STMN1, AKNAD1, KLHL28, CHRNA3, CTC1, VEZT, DRD2, EEF1A1P27, VWFP1, PTCHD3P3, CALM2, TMEM150B, C19orf48P, C2orf15, PDE7A, RP5-892G5.2, ELAVL4, TMX3, NR4A2, LRIT3, GPR142, CH17-164J11.1, GNG5P3, RFKP1, TMEM107,
TPRXL, CEP85L, NLK, BRS3, RP11-321E2.10, ZNF560, SULT2A1, AK4P4, POTEC, TGM1, MBD3L2, C19orf67, SMIM22, WHAMMP3, SRPK3, SHOX2, PGAP1, TMC5, ABCA13, LGI1, MTND5P9, LAT, CFAP141, TUB, GABRB3,
MUC20, TMC2, RMDN1, RP11-44F14.4, RP11-114M5.3, CHST8, TFR2, MSANTD3-TMEFF1, RP11-43F13.1, WDR36, TCF20, CABP5, ODR4, EXOC5, TRAPPC14, MTMR6, BNIP2, AC145141.1, LPO, RP11-573M3.3, AC092646.2, POLI, MTCO2P20, SNRPFP2, USP25,
ZNF101P1, EEIG2, LRRC49, RP11-578F21.1, FSD1L, PCMTD2, H3C11, RBISP2, RP4-560B9.4, AC023908.1, PCSK2, EBF3, DHX29, RPL3L, TRIM43, PRR16, OR2G6, MTND3P17, MARCKS, CST9L, MARCHF1, ANKRD20A11P, DOK3, MCOLN2, CICP26,
KIF2B, RP11-481L19.2, ACTR3C, STK32A, LNPK, MANSC1, WSB2, GSE1, CYP4F29P, APOL4, ANXA8, RP11-348H3.5, UGT1A10, SLC17A6, OR1J1, DDX10P1, CRISP3, STX11, ALPG, RP11-532F6.2, SCAND3, PSMD12, SUSD6, RPS20P20, AC009237.8,
RP11-281O15.5, ELAVL2, TSC22D2, RTN4, TECPR1, CWF19L2, KCNH7, LDHC, RP11-889L3.4, MTND5P1, BHLHE23, SETP3, ABCC9, ARF6, MTCO3P17, TOPAZ1, PMCHL2, MICAL1, LAMP3, CSF3R, RP4-559A3.7, PTCD2P2, KDM4E, RP11-767C4.1, RNMT,
IGFBPL1, C4BPB, RP11-311D14.1, TRIM43B, PGBD2, KLRG1, OR5AN2P, RP11-191A15.4, SEZ6L, RP11-846F4.11, H4C2, SEMA6A, AP000620.1, OR11A1, PARP15, MRPL42, LONRF2P1, CTA-331F8.1, NF1, GFY, RP11-115P21.1, NLRC5, KLHL42, CCDC169, PTPRR
